# regulation of modification of synaptic structure

Organism: Canis lupus familiaris
Source: Gene Ontology annotations
Aspect: biological process
Evidence codes: IEA electronic annotation; ISS sequence or structural similarity

Any process that modulates the frequency, rate or extent of modification of synaptic structure.

Genes annotated directly (4):
- ABL1 (ABL proto-oncogene 1, non-receptor tyrosine kinase): involved in, IEA
- GRIPAP1 (GRIP1 associated protein 1): involved in, IEA
- CLN3 (CLN3 lysosomal/endosomal transmembrane protein, battenin): involved in, IEA; ISS
- EPHA4 (EPH receptor A4): involved in, IEA

Further genes annotated to more specific terms (6):
- EGLN1 (egl-9 family hypoxia inducible factor 1)
- KIF5B (kinesin family member 5B)
- PDXP (pyridoxal phosphatase)
- PRMT8 (protein arginine methyltransferase 8)
- RHOB (ras homolog family member B)
- ZDHHC17 (zinc finger DHHC-type palmitoyltransferase 17)

Identifier: GO:1905244
Synonyms: regulation of synapse remodelling
Parent terms: is a regulation of synapse organization
Regulates: regulates modification of synaptic structure
Child terms with annotated genes: regulation of modification of synapse structure, modulating synaptic transmission (2); regulation of modification of postsynaptic structure (4)
